# aldehyde-lyase activity

Organism: Schizosaccharomyces pombe
Source: Gene Ontology annotations
Aspect: molecular function
Evidence codes: IEA electronic annotation

Catalysis of the cleavage of a C-C bond in a molecule containing a hydroxyl group and a carbonyl group to form two smaller molecules, each being an aldehyde or a ketone.

Genes annotated directly (2):
- fba1 (fructose-bisphosphate aldolase Fba1): enables, IEA
- SPOM_SPBC24C6.09C (phosphoketolase family protein): enables, IEA

Further genes annotated to more specific terms (5):
fol1, gly1, duf8901, duf89, hac1

Identifier: GO:0016832
Parent terms: is a carbon-carbon lyase activity
Child terms with annotated genes: dihydroneopterin aldolase activity (1); fructose-bisphosphate aldolase activity (1); threonine aldolase activity (1); fructose 6-phosphate aldolase activity (2); 2-hydroxyacyl-CoA lyase activity (1)
